GO term: oxidoreductase activity, acting on paired donors, with incorporation or reduction of molecular oxygen, NAD(P)H as one donor, and incorporation of one atom of oxygen
Species: Gallus gallus
Database: Gene Ontology annotations
Description: Catalysis of an oxidation-reduction (redox) reaction in which hydrogen or electrons are transferred from NADH or NADPH and one other donor, and one atom of oxygen is incorporated into one donor.
Identifier: GO:0016709
Parent terms: is a monooxygenase activity; is a oxidoreductase activity, acting on paired donors, with incorporation or reduction of molecular oxygen
Child terms with annotated genes: N,N-dimethylaniline monooxygenase activity (4); kynurenine 3-monooxygenase activity (1); nitric-oxide synthase activity (3); trimethylamine monooxygenase activity (3); albendazole monooxygenase activity (1); F-actin monooxygenase activity (3); 3-demethoxyubiquinone 3-hydroxylase (NADH) activity (1)
Aspect: molecular function
Evidence codes: IBA biological aspect of ancestor; IEA electronic annotation

Genes annotated directly (5):
- CYP26B1 (cytochrome P450 family 26 subfamily B member 1): enables, IEA
- CYP26A1 (cytochrome P450 family 26 subfamily A member 1): enables, IEA
- MICAL2 (microtubule associated monooxygenase, calponin and LIM domain containing 2): enables, IBA
- MICAL3 (microtubule associated monooxygenase, calponin and LIM domain containing 3): enables, IBA
- COQ7 (coenzyme Q7, hydroxylase): enables, IEA

Further genes annotated to more specific terms (9):
- NOS1 (nitric oxide synthase 1)
- KMO (kynurenine 3-monooxygenase)
- MICAL1 (microtubule associated monooxygenase, calponin and LIM domain containing 1)
- LOC100857694 (flavin containing monooxygenase 5)
- DM5L (dimethylaniline monooxygenase [N-oxide-forming] 5-like)
- NOS3 (nitric oxide synthase 3)
- FMO4 (flavin containing monooxygenase 4)
- FMO3 (flavin containing monooxygenase 3)
- NOS2 (nitric oxide synthase 2)
